Organism: Homo sapiens
Source: ChEA3, ARCHS4 co-expression library
Content: the 300 genes whose expression follows the factor's most closely across public RNA-seq samples

Co-expressed genes (300):
SOCS7, KLF11, ZMYM1, SLC22A14, ANXA2P1, TSPAN5, IDNK, COMMD9, SYCE3, TRGV1, NOL8, CEP57L1P1, PRSS3P3, RARRES2P5, TACR2, BRD3OS, PLEKHA8, TMEM9B, NGDN, CEP57L1, ZNF727, ZSCAN9, BTF3L4P2, QRFPR, NTHL1,
KRT18P31, GDI2, TLE5, ILF2, ROCK1, MRPL14, ZNF254, SND1, CHMP4B, NUCB1, CYFIP2, MAP7D1, OR2AF1P, TMEM220, S100A14, CSE1L, GNB1, GRINA, DAZL, RFC3P1, ATN1, CD81, PPP1R26P1, DNAJB2, ZBTB4,
CIC, MINK1, CAPNS1, CALM3, PRKACA, PPP1R12C, ZNF358, PRDX3, VWA7, CENPB, ADAD1, HNRNPC, CCT8, PLEKHM2, LAMP1, TCP1, INF2, CCNB3, PIP5K1C, MGAT4B, BTBD2, ZMIZ2, DCAF13, CACYBP, CLIP2,
ABR, KIF1C, CD151, ZC3H7B, EPN1, NFE2L1, DAB2IP, ADD1, ARF4P4, MLLT1, ABHD17A, HNRNPA1P62, ZNF460, TIMP2, RSRC2, DNAJC5, SPDYE21, HS3ST1, ZCCHC10, ORC3, SBF1, TAOK2, WDTC1, MYO1C, GSK3A,
NOL11, PARP2, VN1R96P, MAPK8IP3, BCAS2P2, CNBP, MPRIP, INPPL1, NFIC, CTIF, IGHV1-68, SMC3, MT-ND3, NBL1, AKT1, ELP1, SARAF, MAPKAPK2, RAC1P9, ATXN7L3, PPP1R9B, YTHDF2, MRPL4, ATP5F1B, PCIF1,
ZNF235, AGPAT3, SKI, ZSWIM8, LYPLA1, PPDPF, VEGFB, TMEM259, LZTS2, BRIX1, NUP37, PACS2, MLLT6, TSPAN9, FAM120B, SNRNP70, AMT, TCERG1, SASS6, USP10, HELLS, CLSTN1, FBRS, METTL14, HAUS1,
TLN1, PDCD2L, ZNF215, PRKCSH, BCL2L2, CTDNEP1, NFIX, ALG2, SPDYA, GNA11, MSH6, MTX2, TBP, NLRP9, APP, RXYLT1, DDI2, ESRP1, BAG6, TSG101, SCAF1, PKD1, RAN, ABCE1, RGPD5,
DLST, HSPD1, ACTL6A, TNS2, GEMIN5, MVP, PTGES3, NCOR1, CAMTA2, MAGEB16, RHOB, PLXNB2, NDUFAF7, ZNF782, SF3A3, RAB1B, PRR12, RBM48, UBE2N, ACAP3, LAMB2, NAE1, AURKAP1, HSPA14, MTCO3P17,
SYNPO, FGFR1OP2P1, TRIM8, TIMM10B, L1TD1, ATP6V0C, CYB5R3, DLGAP5, GNB2, NCOR2, LRRTM2, MAPK11, SH3GLB2, NUP35, CDC123, MRPL3, PTPA, TDRD6, PGAP6, H6PD, RAE1, CCT2, PKN1, SCFD1, TNPO2,
MRPL32, RRAS, NHERF2, NANOGP1, GOLPH3, GNAI2, PRPF40A, TBC1D9B, ZNF865, MTND3P5, CYP2U1, ZFP42, NELFB, ZIK1, HNRNPUL2, CTH, RHOBTB2, TOM1L2, ZNF840P, MXD4, ERGIC1, ARHGDIA, ZNF281, CCT4, CNKSR3,
LENG8, SELENON, THOC3, CHD3, MYSM1, MYO18A, EFCAB10, CCND2, MRS2, MSH2, EEF1E1, MAP7D3, MGLL, SLC2A4RG, SF3B1, TUBBP5, RPF2, SUCO, SLC25A23, SRSF7, GNAI3, DNAJB9, PRDX4, OGFR, IQCB1,
CCNC, TYW1, U2AF2, CLCN7, CCT3, RAB5B, FAM168A, GPR156, EXOC2, AKIRIN1, APH1A, SGSM2, PFKL, NCS1, TRMT11, CDK7, DVL1, CDC42BPB, TSPAN4, ZNF736P6Y, RAB11FIP3, LMBR1, FAM227B, VTA1, UTP18

Transcription factor: NFXL1 (nuclear transcription factor, X-box binding like 1)
